# thick eyebrow

Organism: Homo sapiens
Source: Harmonizome dataset HPO Gene-Disease Associations
Set type: phenotype
Association: gene-phenotype associations by mapping disease genes to disease phenotypes
Measurement: association by data aggregation

Increased density/number and/or increased diameter of eyebrow hairs. (Human Phenotype Ontology, HP_0000574)

Genes (56):
PAX3 ARID1B SMAD4 DOCK7 TMCO1 KMT2A ANKRD11 HDAC8 RAD21 RPS6KA3 GNS MEF2C CCDC8 PHF6 CUL7 TP63 ABCC9 VPS13B LEMD3 KIFBP MBD5 FUCA1 MAN2B1 NIPBL MGAT2
FAM20A NFIX SOX11 RET OBSL1 NSUN2 KCNJ8 HMGA2 SMARCA4 CREBBP BCOR SMC1A NBAS ABCA5 TRPS1 SLC35A2 IDUA FBXO31 ARID1A TFAP2B SLC9A6 FBXL4 SMC3 SMARCE1 SMARCB1
EXT1 SHANK3 SUMF1 KCNK9 NOTCH2 B3GAT3

Link: http://compbio.charite.de/hpoweb/showterm?id=HP:0000574
